diffuse intrinsic pontine glioma
Rattus norvegicus, Rat Genome Database disease ontology annotations

This is a neuroglial tumor that arises from the middle portion of the brain stem. It usually affects children and has a poor prognosis

Identifier: DOID:9004158
Synonyms: DIPG
Parent terms: is a brain stem glioma
Evidence codes: ISO sequence orthology

Genes annotated directly (2):
- Brip1 (BRCA1 interacting DNA helicase 1): ISO from ClinVar PMID:16116424
- Nf1 (neurofibromin 1): ISO from ClinVar PMID:25741868
